Organism: Rattus norvegicus
Source: Gene Ontology annotations
Aspect: biological process
Evidence codes: IBA biological aspect of ancestor; IDA direct assay; IEA electronic annotation; IGI genetic interaction; ISO sequence orthology; ISS sequence or structural similarity

Genes annotated directly (26):
- Apc: acts upstream of or within, ISO | involved in, IBA; ISO
- Axin1 (axin 1): acts upstream of or within, ISO | involved in, IDA PMID:9482734; IEA; IBA; ISO
- Axin2 (axin 2): involved in, IEA; IBA; ISO
- Chd8 (chromodomain helicase DNA binding protein 8): acts upstream of or within, ISO | involved in, IDA PMID:10921920; IDA PMID:11744694; IBA; ISO
- Csnk1a1 (casein kinase 1, alpha 1): involved in, IDA PMID:11955436; IBA; ISO
- Dab2 (DAB adaptor protein 2): involved in, IGI with RNAcentral:URS0000527F89_10116 (part of cellular response to transforming growth factor beta stimulus) PMID:21762377; IBA; IEA; ISO
- Dact3 (dishevelled-binding antagonist of beta-catenin 3): acts upstream of or within, ISO | involved in, IBA; IEA; ISO
- Gpc3 (glypican 3): acts upstream of or within, IDA PMID:15537637; ISO
- Limd1 (LIM domain containing 1): involved in, ISS; IEA; ISO
- Lrp4 (LDL receptor related protein 4): acts upstream of or within, ISO | involved in, IBA; IEA; ISO
- Lzts2 (leucine zipper tumor suppressor 2): acts upstream of or within, ISO | involved in, IBA
- Mdk (midkine): involved in, ISS; IEA; ISO
- Nod2 (nucleotide-binding oligomerization domain containing 2): involved in, IEA
- Notum (NOTUM, palmitoleoyl-protein carboxylesterase): acts upstream of or within, ISO | involved in, IBA
- Nphp4 (nephrocystin 4): involved in, IEA; IBA; ISO
- Scyl2 (SCY1 like pseudokinase 2): acts upstream of, ISO
- Sdhaf2 (succinate dehydrogenase complex assembly factor 2): acts upstream of or within, ISO | involved in, IEA
- Sfrp1 (secreted frizzled-related protein 1): acts upstream of or within, ISO | involved in, IDA PMID:16149051; IEA; ISO
- Sfrp2 (secreted frizzled-related protein 2): acts upstream of or within, ISO | involved in, IGI with UniProtKB:P27467 PMID:24080158; IEA; ISO
- Sfrp4 (secreted frizzled-related protein 4): involved in, IDA PMID:12952927; IDA PMID:18567805; IEA; ISO
- Sox9 (SRY-box transcription factor 9): acts upstream of or within, ISO | involved in, ISS; ISO
- Stk11 (serine/threonine kinase 11): involved in, ISO; ISS PMID:15731909
- Stk3 (serine/threonine kinase 3): acts upstream of or within, ISO | involved in, IBA; IEA; ISO
- Tle3 (TLE family member 3, transcriptional corepressor): involved in, ISS; IBA; ISO
- Tmem170b (transmembrane protein 170B): involved in, ISS; IBA; IEA; ISO
- Tmem88 (transmembrane protein 88): involved in, ISS; IBA; IEA; ISO

Genes annotated directly: acts upstream of or within, ISO (20):
Ankrd6 Cby1 Cdh1 Cdh2 Cthrc1 Foxo1 Foxo3 Fzd1 G3bp1 Hdac2 Isl1 Mllt3 Notch1 Ror2 Shh Shisa3 Siah2 Smad4 Sostdc1 Wnt5b

Genes annotated directly: involved in, IBA; IEA; ISO (5):
Znrf3, Dkk2, Tmem131l, Tcf7l2, Sox17

Genes annotated directly: acts upstream of or within, ISO | involved in, IEA; ISO (5):
- Wnt11 (Wnt family member 11)
- Frzb (frizzled-related protein)
- Stk4 (serine/threonine kinase 4)
- Lats2 (large tumor suppressor kinase 2)
- Sost (sclerostin)

Genes annotated directly: involved in, IEA; ISO (25):
Wwtr1 Nkd2 Pfdn5 Fzd6 Sfrp5 Shisa6 Sox10 Amfr Rbms3 Lats1 Mesp1 Gli1 Ccdc88c Ctnnbip1 Draxin Bicc1 Prkn Ptpru Nphp3 Invs Fermt1 Amer1 Lmbr1l Ruvbl2 Ptpro

Genes annotated directly: involved in, IBA; ISO (5):
Emd Dkk3 Tle2 Otud5 Gsk3b

Genes annotated directly: involved in, ISO (39):
Amer2, Apc2, Apoe, App, Bmp2, Cdon, Ctnnb1, Dab2ip, Ddit3, Egr1, Gli3, Grem1, Jade1, Kremen1, Mad2l2, Mapk14, Mcc, Mir1, Mir199a2, Mir1a-1, Mir212, Mir29b-3, Mir29b1, Mir29b2, Mir665,
Nherf1, Nkx2-5, Nog, Nppa, Ppp2ca, Ppp2r3a, Prickle1, Snai2, Sox13, Sox2, Tbx18, Tle5, Tmem64, Ubac2

Genes annotated directly: acts upstream of or within, ISO | involved in, ISO (4):
Wnt5a, Dact1, Dkk1, Hdac1

Genes annotated directly: involved in, ISS; ISO (6):
Tmem196, Mest, Fuz, Cav1, Kctd1, Cyld

Genes annotated directly: involved in, IBA (9):
- Tle7 (TLE family member 7)
- Tle4 (TLE family member 4, transcriptional corepressor)
- Tle1 (TLE family member 1, transcriptional corepressor)
- Tle6 (TLE family member 6, subcortical maternal complex member)
- Gsk3a (glycogen synthase kinase 3 alpha)
- Frmd8 (FERM domain containing 8)
- Dkk4
- Tmem278 (transmembrane protein 278)
- Tpbg (trophoblast glycoprotein)

Shown not to apply (1):
- Wnt5a : involved in, ISO

GO term: negative regulation of canonical Wnt signaling pathway
Any process that decreases the rate, frequency, or extent of the Wnt signaling pathway through beta-catenin, the series of molecular signals initiated by binding of a Wnt protein to a frizzled family receptor on the surface of the target cell, followed by propagation of the signal via beta-catenin, and ending with a change in transcription of target genes.
Identifier: GO:0090090
Synonyms: negative regulation of canonical Wnt receptor signaling pathway; negative regulation of canonical Wnt receptor signalling pathway; negative regulation of canonical Wnt-activated signaling pathway; negative regulation of Wnt receptor signaling pathway through beta-catenin
Parent terms: is a negative regulation of Wnt signaling pathway; is a regulation of canonical Wnt signaling pathway
Regulates: negatively regulates canonical Wnt signaling pathway
